Gene set: PRKG2
Species: Homo sapiens
Database: Harmonizome dataset KEA Substrates of Kinases
Description: protein kinase, cGMP-dependent, type II. This gene encodes a protein that belongs to the serine/threonine protein kinase family of proteins. The encoded protein plays a role in the regulation of fluid balance in the intestine. A similar protein in mouse is thought to regulate differentiation and proliferation of cells in the colon. Alternate splicing results in multiple transcript variants. [provided by RefSeq, Sep 2013] (NCBI Entrez Gene Database, 5593)
Link: http://www.ncbi.nlm.nih.gov/gene/5593
Set type: kinase
Association: substrate-kinase associations from low-throughput or high-throughput phosphoproteomics data
Measurement: association by data aggregation

Genes (14):
CREB1, PRKG1, GRM7, PLCB3, PRKG2, VASP, NOS1, PDE5A, NOS3, HCN2, PTS, CFTR, LASP1, CD38
